microRNA set: regulation of cell cycle
Species: Mus musculus
Database: miEAA, miRPathDB GO Biological process mature

microRNAs (11):
- mmu-miR-135a-5p
- mmu-miR-135b-5p
- mmu-miR-142a-5p
- mmu-miR-1932
- mmu-miR-1948-3p
- mmu-miR-222-3p
- mmu-miR-3078-5p
- mmu-miR-33-5p
- mmu-miR-331-3p
- mmu-miR-450a-5p
- mmu-miR-582-5p
